Organism: Canis lupus familiaris
Source: Gene Ontology annotations
Aspect: cellular component
Evidence codes: IBA biological aspect of ancestor; IEA electronic annotation

Genes annotated directly (2):
- CCAR2 (cell cycle and apoptosis regulator 2): part of, IEA
- ZNF326 (zinc finger protein 326): part of, IBA; IEA

GO term: DBIRD complex
A protein complex that associates with mRNP particles and RNA polymerase II and is proposed to integrate transcript elongation with the regulation of alternative splicing. In humans it is composed of the proteins KIAA1967/DBC1 and ZNF326/ZIRD.
Identifier: GO:0044609
Parent terms: is a intracellular protein-containing complex
